# epidermolysis bullosa simplex 1C

Organism: Xenopus tropicalis
Source: Alliance of Genome Resources disease annotations
Evidence codes: IEA electronic annotation

An epidermolysis bullosa simplex that is characterized by skin blistering that begins anytime between childhood and adulthood and is usually limited to the hands and feet and that has material basis in heterozygous mutation in the keratin-14 gene (KRT14) on chromosome 17q21.

Associated genes (1):
- krt17 (keratin 17): implicated via orthology, IEA based on KRT14 (Hsa)

Identifier: DOID:0080510
Synonyms: Acral Form EBS; EBS1C; Epidermolysis Bullosa of Hands and Feet; epidermolysis bullosa simplex 1C, Weber-Cockayne type; epidermolysis bullosa simplex localized type; epidermolysis bullosa simplex Weber-Cockayne type
Parent terms: is a autosomal dominant disease; is a epidermolysis bullosa simplex
